# hemophagocytic lymphohistiocytosis, familial, 6

Organism: Homo sapiens
Source: GenCC gene-disease validity submissions

Genes (1):
- RC3H1 (ring finger and CCCH-type domains 1): limited (unknown, Labcorp Genetics (formerly Invitae)) PMID:15917799 PMID:21844204; moderate (autosomal recessive, PanelApp Australia) PMID:31636267; moderate (autosomal recessive, ClinGen) PMID:15917799 PMID:21844204

Identifier: MONDO:0033557
